Gene set: PMC2919048__F8
Species: Homo sapiens
Database: Harmonizome dataset PFOCR Pathway Figure Associations 2024
Description: Comparative Analysis of Extra-Embryonic Endoderm Cell Lines (Pathway Figure Optical Character Recognition, )
Study: PMC2919048
Link: https://pfocr.wikipathways.org/figures/PMC2919048__F8.html
Set type: pathway
Association: protein-pathway associations extracted from figures in published literature
Measurement: association by literature curation

Genes (27):
BDNF, CD14, DAXX, ECSIT, EGFR, ELK1, FAS, FASLG, FLNA, GAPDH, GRB2, JUN, JUND, MAX, MOS, MST1, MYC, NGF, NLK, PAK1, PATE2, RAF1, SRF, STMN1, TAB1,
TAB2, TRAF2
